Gene set: regulation of protein dephosphorylation (GO:0035304)
Species: Danio rerio
Database: FishEnrichr library GO Biological Process 2018
Set type: genes annotated to a Gene Ontology biological process

Genes (16):
ankle2 arpp19a arpp19b cnep1r1 ensaa ensab ppp1r11 ppp1r14aa ppp1r14ab ppp1r14ba ppp1r14bb ppp1r14c ppp1r2 ppp1r8a ppp1r8b tiprl
